# Regulation of lipolysis in adipocytes

Organism: Rattus norvegicus
Source: miEAA, KEGG mature

microRNAs (9):
rno-miR-342-3p, rno-miR-139-5p, rno-miR-30e-5p, rno-miR-290, rno-miR-30a-5p, rno-miR-30c-1-3p, rno-miR-150-5p, rno-miR-29a-3p, rno-miR-384-5p
